GO term: Ral protein signal transduction
Species: Bos taurus
Database: Gene Ontology annotations
Description: An intracellular signaling cassette in which a small monomeric GTPase of the RaI subfamily relays a signal.
Identifier: GO:0032484
Parent terms: is a small GTPase-mediated signal transduction
Aspect: biological process
Evidence codes: IBA biological aspect of ancestor

Genes annotated directly (2):
- NKIRAS1 (NFKB inhibitor interacting Ras like 1): involved in, IBA
- RALGAPB (Ral GTPase activating protein non-catalytic subunit beta): involved in, IBA
